Organism: Mus musculus
Source: Alliance of Genome Resources curated wild-type expression
Aspect: anatomical structure

Genes expressed here (9):
- Chl1 (cell adhesion molecule L1-like): (TS27, immunohistochemistry) PMID:29099309
- Cntn5 (contactin 5): (TS28, immunohistochemistry) PMID:28346043
- Dpysl2 (dihydropyrimidinase-like 2): (TS28, immunohistochemistry) PMID:9555025
- Ipo13 (importin 13): (TS25, immunohistochemistry) PMID:23605716; (TS27, immunohistochemistry) PMID:23605716
- Ipo9 (importin 9): (TS25, immunohistochemistry) PMID:23605716; (TS27, immunohistochemistry) PMID:23605716
- Klk6 (kallikrein related-peptidase 6): (TS28, immunohistochemistry) PMID:11950511
- Kpnb1 (karyopherin subunit beta 1): (TS25, immunohistochemistry) PMID:23605716; (TS27, immunohistochemistry) PMID:23605716
- Rbfox1 (RNA binding protein, fox-1 homolog (C. elegans) 1): (TS22, RNA in situ) PMID:21346316
- Spire2 (spire type actin nucleation factor 2): (TS28, RNA in situ) PMID:20723621

Structure: external capsule
Identifier: EMAPA:35331
Parent terms: part of cerebral hemisphere white matter
